Organism: Homo sapiens
Source: Rat Genome Database disease ontology annotations
Evidence codes: EXP inferred from experiment; IAGP association of genotype and phenotype

Genes annotated directly (2):
- PLCB4 (phospholipase C beta 4): IAGP from ClinVar PMID:25741868
- PTH1R (parathyroid hormone 1 receptor): EXP from CTD; IAGP from ClinVar; IAGP from OMIM; 4 more

Disease: chondrodysplasia Blomstrand type
An osteochondrodysplasia that is characterized by rapid endochondral bone maturation, short limbs, dwarfism and prenatal lethality, has material basis in autosomal recessive inheritance of mutation in the PTH1R gene.
Identifier: DOID:0060387
Synonyms: Blomstrand lethal chondrodysplasia; Blomstrand lethal osteochondrodysplasia; Blomstrand osteochondrodysplasia; Blomstrand syndrome; BOCD; lethal congenital dwarfism with accelerated skeletal maturation
Parent terms: is a hereditary multiple exostoses; is a osteochondrodysplasia
